symporter activity
Escherichia coli K-12, Gene Ontology annotations

Enables the active transport of a solute across a membrane by a mechanism whereby two or more species are transported together in the same direction in a tightly coupled process not directly linked to a form of energy other than chemiosmotic energy.

Identifier: GO:0015293
Parent terms: is a secondary active transmembrane transporter activity
Child terms with annotated genes: solute:monoatomic cation symporter activity (54)
Aspect: molecular function
Evidence codes: IBA biological aspect of ancestor; IDA direct assay; IEA electronic annotation; IMP mutant phenotype

Genes annotated directly (10):
- araE (arabinose:H(+) symporter): enables, IMP PMID:6282256; IBA; IEA
- galP (galactose:H(+) symporter): enables, IBA; IEA
- gltS (glutamate:sodium symporter): enables, IDA PMID:8596452
- mntH (Mn(2(+)):H(+) symporter): enables, IDA PMID:18227061; IEA
- nupX (putative nucleoside transporter): enables, IBA
- panF (pantothenate:Na(+) symporter): enables, IDA PMID:3888959
- potE (putrescine transporter PotE): enables, IDA PMID:9045651
- psuT (putative pseudouridine transporter): enables, IBA
- rhaT (rhamnose/lyxose:H(+) symporter): enables, IDA PMID:8384447
- tnaB (tryptophan:H(+) symporter TnaB): enables, IMP PMID:1917834

Genes annotated directly: enables, IEA (13):
kdgT, tdcC, gltP, dctA, tcyP, yihO, sstT, melB, kup, yicJ, yihP, yagG, uidB

Further genes annotated to more specific terms (45):
- frwC (putative PTS enzyme IIC component FrwC)
- cysZ (sulfate:H(+) symporter)
- puuP (putrescine:H(+) symporter PuuP)
- dtpB (dipeptide/tripeptide:H(+) symporter DtpB)
- gntU (low-affinity gluconate transporter)
- plaP (putrescine:H(+) symporter PlaP)
- codB (cytosine transporter)
- adeP (adenine:H(+) symporter)
- dgoT (D-galactonate:H(+) symporter)
- kgtP (alpha-ketoglutarate:H(+) symporter)
- zntB (Zn(2(+)):H(+) symporter)
- setC (putative exporter SetC)
- fucP (L-fucose:H(+) symporter)
- putP (proline:Na(+) symporter)
- mngA (2-O-alpha-mannosyl-D-glycerate specific PTS enzyme II)
- trkH (K(+) transporter TrkH)
- nanT (N-acetylneuraminate:H(+) symporter)
- trkG (Na(+)-dependent K(+) transporter TrkG)
- yjbB (putative inorganic phosphate export protein YjbB)
- pitA (metal phosphate:H(+) symporter PitA)
- dtpC (dipeptide/tripeptide:H(+) symporter DtpC)
- fruA (fructose-specific PTS multiphosphoryl transfer protein FruA)
- proP (osmolyte:H(+) symporter ProP)
- uraA (uracil:H(+) symporter UraA)
- gntP (fructuronate transporter)
- nupG (nucleoside:H(+) symporter NupG)
- setA (sugar exporter SetA)
- dtpD (dipeptide:H(+) symporter DtpD)
- lldP (lactate/glycolate:H(+) symporter LldP)
- setB (sugar exporter SetB)
- lacY (lactose permease)
- lplT (lysophospholipid transporter)
- mhpT (3-hydroxyphenylpropionate/3-hydroxycinnamate:H(+) symporter)
- glcA (glycolate/lactate:H(+) symporter GlcA)
- satP (acetate/succinate:H(+) symporter)
- dtpA (dipeptide/tripeptide:H(+) symporter DtpA)
- rutG (pyrimidine:H(+) symporter)
- xylE (D-xylose:H(+) symporter)
- hcaT (putative 3-phenylpropionate transporter)
- nupC (nucleoside:H(+) symporter NupC)
- garP (galactarate/D-glucarate transporter GarP)
- frvB (putative PTS enzyme IIBC component FrvB)
- yaaJ (putative transporter YaaJ)
- gudP (galactarate/D-glucarate transporter GudP)
- gabP (4-aminobutanoate:H(+) symporter)
